Diamond-Blackfan anemia 3
Homo sapiens, Alliance of Genome Resources disease annotations

A Diamond-Blackfan anemia that has material basis in heterozygous mutation in the RPS24 gene on chromosome 10q22.3.

Identifier: DOID:0111887
Synonyms: DBA3; RPS24-RELATED CONDITION; RPS24-related Diamond-Blackfan anemia
Parent terms: is a autosomal dominant disease; is a Diamond-Blackfan anemia
Evidence codes: IAGP association of genotype and phenotype

Associated genes (1):
- RPS24 (ribosomal protein S24): implicated, IAGP
